Cerebral nuclei
Mus musculus (genes given as human orthologs), Harmonizome dataset Allen Brain Atlas Adult Mouse Brain Tissue Gene Expression Profiles

Set type: tissue
Association: gene-tissue associations by differential expression of gene across tissues
Measurement: gene expression by in situ hybridization

High expression (205):
RPS6KA5, GPR155, RASGRP2, ITGA5, SYNDIG1L, TBC1D8, SLC41A1, ACVRL1, ZSWIM6, ACVR1C, STK26, GCNT2, B3GNT2, SMAD4, PPP2R2A, PPP1CA, RARB, KCNK2, RASD2, PARD3, KCNA4, ARG2, SMPD3, RXRG, P4HA1,
BCR, GNB5, GPRIN3, KAZN, CHMP1B, STRN, ADORA2A, SERPINA9, TACR1, SH3RF2, RIC8B, GPR6, PRKAR2B, IVNS1ABP, SUN2, RGS20, JCAD, PDE10A, ST8SIA3, SH2D5, GNAL, DRD2, BCL11B, SRM, CD4,
PDE7B, CYLD, DRD1, INF2, KCNJ2, SOX8, CBR3, GPR88, LRRK2, RGS9, ACY1, CHRM4, GSG1L, TPST1, ELMOD1, SPEG, SHB, CDC42EP3, TOMM70, PTPN5, OSBPL8, RGS2, PPP1R1B, CPNE5, GNG7,
SPOCK3, DLX6, DGKB, VRK1, ADCY5, MME, CDHR3, KDM3A, AKAP1, DACH1, TMEM88, TESC, MCHR1, COCH, CLIP4, ACTN1, GRIPAP1, MYT1L, CACNA2D3, PPP1R2, LZTS3, ATP5MF-PTCD1, CEBPD, PPP1R9A, ELAPOR1,
LPL, KIAA0232, CIPC, GPR83, POU3F4, PDPK1, C3orf70, DGKI, REM2, RPS6KA4, NETO1, FAM171A1, CDK19, PENK, KCNIP2, ARHGEF9, OTOF, AP1S1, CA11, CRYBG3, SYTL5, MN1, PHACTR1, HTR1B, IPPK,
FRMD8, GUCY1A1, MBNL2, PMEPA1, ABLIM2, NUP93, MEIS2, SLC2A13, PPP3CA, MAN1A1, PDYN, LINGO3, TRAIP, ASIC4, PPP1R16B, TRERF1, PLCL2, WNT2, CCDC187, FOXO1, SERTAD4, HPCA, SERPINE2, FLRT3, PPP1R7,
SPATA2L, OR11L1, ARL4D, MARK2, PCP4, DGAT2, RASGEF1A, BAG5, FCHO1, CNST, TENT2, CHTF8, SLK, DZIP1L, SCMH1, TNFAIP6, ABCC6, FAM110B, SOWAHA, CA12, SLC35D3, TMOD1, TAC1, TNFRSF8, CUZD1,
PTTG1IP, SORBS1, NECAB2, SLC35E1, NDRG4, CACNG4, RASGEF1B, LDLRAD4, ALCAM, DOCK4, USP28, MLLT10, AREL1, TAF1A, CCND2, MYO1B, PLEKHA5, TIAM2, SMARCD3, CACNA1H, SCUBE3, RYR1, SLC25A27, ZNRF1, DDOST,
ACTL6B, CSNK1G1, CHST15, HEXB, UNC79

Low expression (98):
- MARCHF1 (membrane associated ring-CH-type finger 1)
- TBC1D25 (TBC1 domain family member 25)
- ATM (ATM serine/threonine kinase)
- IFT122 (intraflagellar transport 122)
- BCL2A1 (BCL2 related protein A1)
- PLA2G12A (phospholipase A2 group XIIA)
- NSUN4 (NOP2/Sun RNA methyltransferase 4)
- SLC4A8 (solute carrier family 4 member 8)
- SLCO1B3 (solute carrier organic anion transporter family member 1B3)
- HEATR5A (HEAT repeat containing 5A)
- SLC9B2 (solute carrier family 9 member B2)
- NXT2 (nuclear transport factor 2 like export factor 2)
- KDM4C (lysine demethylase 4C)
- MARVELD3 (MARVEL domain containing 3)
- TSHB (thyroid stimulating hormone subunit beta)
- PSTPIP1 (proline-serine-threonine phosphatase interacting protein 1)
- ACRV1 (acrosomal vesicle protein 1)
- TUBD1 (tubulin delta 1)
- OR6K2 (olfactory receptor family 6 subfamily K member 2)
- BATF3 (basic leucine zipper ATF-like transcription factor 3)
- TVP23A (trans-golgi network vesicle protein 23 homolog A)
- CAMP (cathelicidin antimicrobial peptide)
- MMP20 (matrix metallopeptidase 20)
- RELB (RELB proto-oncogene, NF-kB subunit)
- NEK8 (NIMA related kinase 8)
- TAF1D (TATA-box binding protein associated factor, RNA polymerase I subunit D)
- SLC24A1 (solute carrier family 24 member 1)
- LYPLAL1 (lysophospholipase like 1)
- HMGCLL1 (3-hydroxy-3-methylglutaryl-CoA lyase like 1)
- TSLIG3B (tRNA splicing ligase complex subunit 3B)
- GK5 (glycerol kinase 5)
- EPHB3 (EPH receptor B3)
- ALOX12B (arachidonate 12-lipoxygenase, 12R type)
- CASP8AP2 (caspase 8 associated protein 2)
- KRT36 (keratin 36)
- SLC16A3 (solute carrier family 16 member 3)
- AGPAT3 (1-acylglycerol-3-phosphate O-acyltransferase 3)
- LY75 (lymphocyte antigen 75)
- BACH2 (BACH transcriptional regulator 2)
- ACTN2 (actinin alpha 2)
- USP53 (ubiquitin specific peptidase 53)
- ADAM21 (ADAM metallopeptidase domain 21)
- C5orf63 (chromosome 5 open reading frame 63)
- MYB (MYB proto-oncogene, transcription factor)
- PUS7L (pseudouridine synthase 7 like)
- TERB2 (telomere repeat binding bouquet formation protein 2)
- TCAF2 (TRPM8 channel associated factor 2)
- MCM9 (minichromosome maintenance 9 homologous recombination repair factor)
- IGSF23 (immunoglobulin superfamily member 23)
- ARID5B (AT-rich interaction domain 5B)
- CRBN (cereblon)
- TRMT10A (tRNA methyltransferase 10A)
- CSRP3 (cysteine and glycine rich protein 3)
- ANKRD1 (ankyrin repeat domain 1)
- FNDC8 (fibronectin type III domain containing 8)
- SYT13 (synaptotagmin 13)
- AQP9 (aquaporin 9)
- GPR180 (G protein-coupled receptor 180)
- FAIM2 (Fas apoptotic inhibitory molecule 2)
- LYZL4 (lysozyme like 4)
- GLDN (gliomedin)
- NUP133 (nucleoporin 133)
- GLUD1 (glutamate dehydrogenase 1)
- CD207 (CD207 molecule)
- COL4A6 (collagen type IV alpha 6 chain)
- GBP6 (guanylate binding protein family member 6)
- HCRTR2 (hypocretin receptor 2)
- GPATCH2 (G-patch domain containing 2)
- GALNT7 (polypeptide N-acetylgalactosaminyltransferase 7)
- RARRES1 (retinoic acid receptor responder 1)
- OVCH2 (ovochymase 2)
- TAS2R42 (taste 2 receptor member 42)
- SLC17A4 (solute carrier family 17 member 4)
- SMC1B (structural maintenance of chromosomes 1B)
- KREMEN2 (kringle containing transmembrane protein 2)
- ICMT (isoprenylcysteine carboxyl methyltransferase)
- SARM1 (sterile alpha and TIR motif containing 1)
- LY6G5C (lymphocyte antigen 6 family member G5C)
- DNAJC6 (DnaJ heat shock protein family (Hsp40) member C6)
- NRF1 (nuclear respiratory factor 1)
- E4F1 (E4F transcription factor 1)
- ATP13A2 (ATPase cation transporting 13A2)
- PILRB (paired immunoglobin like type 2 receptor beta)
- OLFM1 (olfactomedin 1)
- CUBN (cubilin)
- ZNF175 (zinc finger protein 175)
- TAS2R16 (taste 2 receptor member 16)
- EXOSC1 (exosome component 1)
- GNAT1 (G protein subunit alpha transducin 1)
- PLG (plasminogen)
- B3GNT5 (UDP-GlcNAc:betaGal beta-1,3-N-acetylglucosaminyltransferase 5)
- NR2E3 (nuclear receptor subfamily 2 group E member 3)
- LIG4 (DNA ligase 4)
- FAM185A (family with sequence similarity 185 member A)
- LMX1A (LIM homeobox transcription factor 1 alpha)
- PKP3 (plakophilin 3)
- TRPV1 (transient receptor potential cation channel subfamily V member 1)
- DNAJC5G (DnaJ heat shock protein family (Hsp40) member C5 gamma)
